# TNFSF11-mediated signaling pathway (GO:0071847)

Organism: Mus musculus
Source: miEAA, GO Annotations indirect mature

microRNAs (13):
mmu-miR-329-3p, mmu-miR-466f-3p, mmu-miR-466m-3p, mmu-miR-155-5p, mmu-miR-15a-5p, mmu-miR-466g, mmu-miR-362-3p, mmu-miR-21a-5p, mmu-miR-124-3p, mmu-miR-466i-3p, mmu-miR-301a-3p, mmu-miR-466o-3p, mmu-miR-705
